Roflumilast
Homo sapiens, DSigDB

Evidence: Therapeutic Target Database

Drug s (5):
- PDE4A (phosphodiesterase 4A)
- PDE4D (phosphodiesterase 4D)
- SLC6A2 (solute carrier family 6 member 2)
- PDE4B (phosphodiesterase 4B)
- PDE4C (phosphodiesterase 4C)

Inhibitor (4):
PDE4A, PDE4B, PDE4C, PDE4D

Blocker (1):
- SLC6A2 (solute carrier family 6 member 2)
